ZNF135 (Homo sapiens): relations recorded in curated interaction databases

ZNF135 interacts with ANKS1A (BioGRID) [PMID 32296183]; ANXA7 (IntAct/BioGRID) [PMID 21900206]; CDKN1A (IntAct/BioGRID) [PMID 21900206]; GADD45A (IntAct/BioGRID) [PMID 21900206]; GSK3B (IntAct/BioGRID) [PMID 21900206]; LMO4 (IntAct/BioGRID) [PMID 32296183]; RAP1B (IntAct/BioGRID) [PMID 21900206]; RCC1 (IntAct/BioGRID) [PMID 21900206]; SCNM1 (IntAct/BioGRID) [PMID 32296183]; WWOX (IntAct/BioGRID) [PMID 32296183].